Organism: Xenopus laevis
Source: Gene Ontology annotations
Aspect: biological process
Evidence codes: IEA electronic annotation

Genes annotated directly: acts upstream of or within, IEA (6):
cmpk1.L, cmpk1.S, ctps1.L, ctps1.S, ctps2.L, umps.L

Further genes annotated to more specific terms (28):
- upp2.L (uridine phosphorylase 2 L homeolog)
- uck2.L (uridine-cytidine kinase 2 L homeolog)
- tyms.L (thymidylate synthetase L homeolog)
- uckl1.L (uridine-cytidine kinase 1-like 1 L homeolog)
- uckl1b.S (uridine-cytidine kinase 1-like 1b S homeolog)
- nme4.S (NME/NM23 nucleoside diphosphate kinase 4 S homeolog)
- nme2.S (NME/NM23 nucleoside diphosphate kinase 2 S homeolog)
- nme9.L (NME/NM23 family member 9 L homeolog)
- dhodh.L (dihydroorotate dehydrogenase (quinone) L homeolog)
- cmpk2.S (cytidine monophosphate (UMP-CMP) kinase 2, mitochondrial S homeolog)
- nme7.S (NME/NM23 family member 7 S homeolog)
- dtymk.S (deoxythymidylate kinase S homeolog)
- nme3.L (NME/NM23 nucleoside diphosphate kinase 3 L homeolog)
- upp1.L (uridine phosphorylase 1 L homeolog)
- nme4.L (NME/NM23 nucleoside diphosphate kinase 4 L homeolog)
- nme3.S (NME/NM23 nucleoside diphosphate kinase 3 S homeolog)
- uck1.S (uridine-cytidine kinase 1 S homeolog)
- dut.L (deoxyuridine triphosphatase L homeolog)
- nme6.L (NME/NM23 nucleoside diphosphate kinase 6 L homeolog)
- cmpk2.L (cytidine monophosphate (UMP-CMP) kinase 2, mitochondrial L homeolog)
- nme7.L (NME/NM23 family member 7 L homeolog)
- cad.L (carbamoyl-phosphate synthetase 2, aspartate transcarbamylase, and dihydroorotase L homeolog)
- nme2.L (NME/NM23 nucleoside diphosphate kinase 2 L homeolog)
- nme5.L (NME/NM23 family member 5 L homeolog)
- nme6.S (NME/NM23 nucleoside diphosphate kinase 6 S homeolog)
- upp2.S (uridine phosphorylase 2 S homeolog)
- uck2.S (uridine-cytidine kinase 2 S homeolog)
- dut.S (deoxyuridine triphosphatase S homeolog)

GO term: pyrimidine nucleotide biosynthetic process
The chemical reactions and pathways resulting in the formation of a pyrimidine nucleotide, a compound consisting of nucleoside (a pyrimidine base linked to a deoxyribose or ribose sugar) esterified with a phosphate group at either the 3' or 5'-hydroxyl group of the sugar.
Identifier: GO:0006221
Synonyms: pyrimidine nucleotide anabolism; pyrimidine nucleotide biosynthesis; pyrimidine nucleotide formation; pyrimidine nucleotide synthesis
Parent terms: is a pyrimidine nucleotide metabolic process; is a nucleotide biosynthetic process; is a pyrimidine-containing compound biosynthetic process
Child terms with annotated genes: pyrimidine ribonucleotide biosynthetic process (26); pyrimidine deoxyribonucleotide biosynthetic process (8); pyrimidine nucleotide salvage (8)
